# endosome to plasma membrane protein transport

Organism: Macaca mulatta
Source: Gene Ontology annotations
Aspect: biological process
Evidence codes: IEA electronic annotation

The directed movement of proteins from the endosome to the plasma membrane in transport vesicles.

Genes annotated directly: involved in, IEA (4):
- SNAP23 (synaptosome associated protein 23)
- ATP6AP1 (ATPase H+ transporting accessory protein 1)
- SORL1 (sortilin related receptor 1)
- RAB7A (RAB7A, member RAS oncogene family)

Further genes annotated to more specific terms (7):
A0A1D5QGH4 GRIP2 LRRC7 NSG1 GRIP1 RAB11A VPS35

Identifier: GO:0099638
Parent terms: is a intracellular protein transport; is a endocytic recycling; is a establishment of protein localization to plasma membrane; is a protein localization to plasma membrane
Child terms with annotated genes: neurotransmitter receptor transport, endosome to plasma membrane (7)
